GO term: regulation of purine nucleotide catabolic process
Species: Candida tropicalis MYA-3404
Database: Gene Ontology annotations
Description: Any process that modulates the frequency, rate or extent of the chemical reactions and pathways resulting in the breakdown of purine nucleotides.
Identifier: GO:0033121
Synonyms: regulation of purine nucleotide breakdown; regulation of purine nucleotide catabolism; regulation of purine nucleotide degradation
Parent terms: is a regulation of nucleotide catabolic process; is a regulation of purine nucleotide metabolic process
Regulates: regulates purine nucleotide catabolic process
Child terms with annotated genes: regulation of glycolytic process (3); positive regulation of purine nucleotide catabolic process (2)
Aspect: biological process
Evidence codes: IEA electronic annotation

Genes annotated directly (1):
- PPR1 (Ppr1p): acts upstream of or within, IEA

Further genes annotated to more specific terms (3):
GAL4, GCR3, TYE7
